GO term: negative regulation of gene expression via chromosomal CpG island methylation
Species: Xenopus laevis
Database: Gene Ontology annotations
Description: An epigenetic gene regulation mechanism that negatively regulates gene expression by methylation of cytosine residues in chromosomal CpG islands. CpG islands are genomic regions that contain a high frequency of the CG dinucleotide associated with the transcription start site of genes.
Identifier: GO:0044027
Synonyms: DNA hypermethylation of CpG island; epigenetic regulation of gene expression via CpG island hypermethylation; hypermethylation of CpG island; negative regulation of gene expression via chromosomal CpG dinucleotide methylation; negative regulation of gene expression via chromosomal DNA cytosine methylation; negative regulation of gene expression via CpG island hypermethylation
Parent terms: is a negative regulation of gene expression, epigenetic
Aspect: biological process
Evidence codes: ISS sequence or structural similarity

Genes annotated directly (1):
- uhrf1.S (ubiquitin-like with PHD and ring finger domains 1 S homeolog): acts upstream of or within, ISS
